GO term: female gamete generation
Species: Rattus norvegicus
Database: Gene Ontology annotations
Description: Generation of the female gamete; specialised haploid cells produced by meiosis and along with a male gamete takes part in sexual reproduction.
Identifier: GO:0007292
Parent terms: is a gamete generation
Child terms with annotated genes: female meiotic nuclear division (51); vitellogenesis (4); ovulation (23); oogenesis (101)
Aspect: biological process
Evidence codes: IEA electronic annotation; ISO sequence orthology; ISS sequence or structural similarity

Genes annotated directly (11):
- Msh4 (mutS homolog 4): acts upstream of or within, ISO
- Dmc1 (DNA meiotic recombinase 1): involved in, IEA
- M1ap (meiosis 1 associated protein): involved in, IEA; ISO; ISS PMID:16881047
- Dcaf13 (DDB1 and CUL4 associated factor 13): involved in, IEA
- Prdm9 (PR/SET domain 9): involved in, ISS; ISO
- Msh5 (mutS homolog 5): acts upstream of or within, ISO
- Hrob (homologous recombination factor with OB-fold): involved in, ISS; ISO
- Mcm8 (minichromosome maintenance 8 homologous recombination repair factor): involved in, ISS; IEA; ISO
- Atm (ATM serine/threonine kinase): acts upstream of or within, ISO
- Mcm9 (minichromosome maintenance 9 homologous recombination repair factor): involved in, ISS; ISO
- Spo11 (SPO11 initiator of meiotic double strand breaks): involved in, IEA

Further genes annotated to more specific terms (157):
Ska1, Sycp3, Ihh, Ncaph2, Aspm, Rec8, Top2a, Zfx, Ubb, Ercc1, Tdrd7, Rbm46, Wee2, Pld6, Ncaph, Pgr, Lep, Mei4, Brme1, Rps6, Rhoa, Mdk, Hsf2bp, Sohlh2, Lepr,
Trip13, Pten, Spire2, Spire1, Ccnb1, Gpr149, Alms1, Pla2g4a, Ereg, Ptx3, Mettl3, Bcas2, Lgr5, Lsm14b, Dmrt1, Nrip1, Npr2, Tdrd6, Fmn2, Ddx20, Sgo2, Washc5, Kmt2d, Wapl, Mastl,
Orc4, Septin1, Cenpv, Stra8, Edn1, Fbxo5, Ddb1, Ska2, Hormad1, Cbr1l1, Foxo3, Ybx2, Cbr1, Src, Ndc80, Fancb, Nanos3, Kat8, Edn2, Mmp19, Nos3, Mlh3, Sycp2, Meikin, Zmiz1,
Piwil2, Meiosin, Afp, Ska3, Ezhip, Mcmdc2, Mxd3, Meioc, Rab24, Bmp15, Tnfaip6, Zglp1, Ccnb2, Amh, Hexb, Adrm1, Marf1, Sirt1, Ythdc2, Cbr1l2, Zar1, Gdf9, Pde3a, Fosl1, Majin,
Sos1, Bmpr1b, Washc1, Immp2l, Dazl, Zfp830, Mlh1, Asb7, Zp3, Ythdf2, Ptk2b, Cdc25b, Etv6, Ednra, Agt, Cdk1, Tdrd5, Ttk, Ythdc1, Rec114, Terb2, Hpgd, Iho1, Wnt4, Zar1l,
Aurka, Cenpe, Mmp2, Kash5, Pde4d, Adamts1, Meiob, Tut4, Pabpc1l, Nppc, Inhbb, Ppp2r1a, Bcl2, Spdya, Prkar1a, Akt1, Insl3, Npm2, Ptn, Mos, Mei1, Rps6ka2, Brca2, Gas2, Six6os1,
Sebox, Tut7, Rxfp2, Plk1, Sohlh1, Hsf1, Ctnnb1
